# unchar_7 iModulon

Organism: Synechococcus elongatus PCC 7942
Source: iModulonDB, dataset elprecise300
Method: independent component analysis of an RNA expression compendium
Expression variance explained: 1.05%

Member genes:
- Synpcc7942_0437
- Synpcc7942_0918
- Synpcc7942_1023
- Synpcc7942_1563
- Synpcc7942_2127

Category: uncharacterized
